Organism: Candida albicans SC5314
Source: Gene Ontology annotations
Aspect: molecular function
Evidence codes: IBA biological aspect of ancestor; NAS non-traceable author statement

Genes annotated directly (1):
- TKL1: enables, NAS PMID:12782322; NAS PMID:15378749; IBA

GO term: transketolase activity
Catalysis of the reversible transfer of a 2-carbon ketol group (CH2OH-CO-) from a ketose phosphate donor to an aldose phosphate acceptor.
Identifier: GO:0004802
Parent terms: is a transketolase or transaldolase activity
